# GOBP_POSITIVE_REGULATION_OF_PROTEIN_CATABOLIC_PROCESS_IN_THE_VACUOLE

Organism: Mus musculus
Source: MSigDB 2026.2.Mm, GO biological process

positive regulation of protein catabolic process in the vacuole

Members (5):
Lrp1 Cd81 Laptm5 Marchf2 Ldlr

Exact source: GO:1904352
